Gene list: WM115
Species: Homo sapiens
Database: Harmonizome dataset CCLE Cell Line Gene CNV Profiles
Set type: cell line
Association: gene-cell line associations by copy number variation of gene across cell lines
Measurement: copy number variation by microarray

High copy number (526):
CHIAP2, ZRANB2-DT, MAPT, MEF2C, AMBRA1, ST6GALNAC3, ST6GALNAC5, AXDND1, MIR942, VTCN1, TTF2, TRIM45, CD101, WDR77, C1orf162, LINC01160, OVGP1, CIMAP3, PGBP, CD58, MIR320B1, CD2, MAN1A2, GLIDR, IGSF3,
CEPT1, DRAM2, LRIF1, CD53, CHI3L2, DENND2D, RAP1A, DDX20, INKA2-AS1, INKA2, KCNA3, ATP1A1-AS1, ATP1A1, ATP5PB, RBM15, LOC440600, KCNC4, PROK1, LAMTOR5, SLC16A4, CYMP, KCNA2, KCNA10, PTGFRN, TENT5C,
MIR4256, WNT2B, SLC22A15, MAB21L3, ANXA2P2, PTENP1, PRSS3, NHLH2, VANGL1, CASQ2, WDR3, SLC6A17, ST7L, GDAP2, TSHB, TSPAN2, HENMT1, EEIG2, ARHGEF35, CSF1, NGF, MAGI3, WARS2, TBX15, SPAG17,
RHOC, PPM1J, MOV10, TAFA3, CAPZA1, CHIA, PRPF38B, FNDC7, UBL4B, STRIP1, ALX3, AHCYL1, USP17L3, EPS8L3, GSTM3, SNORD121A, UBE2R2, UBAP1, GSTM5, SYCP1, PHTF1, KCND3, NTM, DCAF12, ADAM30,
UBAP2, HAO2, HSD3B2, HSD3B1, KIF24, SIKE1, H2BP1, FCGR1BP, SYT6, DCLRE1B, HIPK1, RSBN1, BCL2L15, AP4B1, PTPN22, AP4B1-AS1, OLFML3, LINC00622, FGF7P3, TRIM33, NUDT2, USP17L8, SPATA42, STXBP3, AKNAD1,
MYORG, ZNF697, REG4, NBPF7P, HMGCS2, NOTCH2, RUMY2, HSD3BP4, NRAS, CSDE1, BCAS2, DENND2C, AMPD1, GPSM2, TMEM167B, TAF13, WDR47, SCARNA2, CFAP276, CTTNBP2NL, SPMIP6, ENHO, DNAI1, FAM219A, GALT,
SPATA31F1, CCL21, CCL19, IL11RA, CCL27, CNTFR, RPP25L, DCTN3, ARID3C, SIGMAR1, CNTFR-AS1, ELAPOR1, ADORA3, GPR61, SYPL2, CYB561D1, ATXN7L2, GNAI3, AMIGO1, PSMA5, GNAT2, MIR197, AMPD2, SARS1, CELSR2,
PSRC1, MYBPHL, SORT1, PHGDH, NCOA7, CLCC1, RASA4CP, SPDYE1, NEUROD6, ARHGEF5, ADCYAP1R1, GARS1, LOC401320, GGCT, NOD1, AQP1, GHRHR, CRHR2, INMT, DKFZP586I1420, PPP1R17, FAM66E, FKBP14, MTURN, PLEKHA8,
SCRN1, MIR550A1, MIR550B1, ZNRF2, MINDY4, INMT-MINDY4, ITPRID1, MIR550A2, MIR550B2, ZNRF2P1, LINC00997, LSM5, LOC100130673, NPSR1-AS1, AVL9, NPSR1, CFHR3, WIPF3, PRR15, LOC100506895, LINC00957, DPY19L1P1, MIR4649, MYL7, AEBP1,
PGAM2, POLM, DBNL, YKT6, POLD2, GCK, STK17A, MIR3943, C7orf25, PSMA2, MRPL32, PURB, MIR4657, OGDH, SNHG15, SNORA9, MYO1G, SNORA5A, SNORA5C, SNORA5B, PDE1C, NT5C3A, RP9P, TMED4, DDX56,
COA1, NPC1L1, KBTBD2, STARD3NL, CAMK2B, LOC100506497, TRIL, AOAH-IT1, JAZF1-AS1, BLVRA, MRPS24, URGCP-MRPS24, URGCP, HERPUD2, MIR1200, AOAH, PPIA, H2AZ2, UBE2D4, POLR2J4, NACAD, FASTKD4, RAMP3, ZMIZ2, CPVL,
GLI3, BMPER, INHBA-AS1, INHBA, MATCAP2, ANLN, GPR141, SFRP4, EPDR1, NME8, RP9, EEPD1, PRSS2, SEPTIN7P2, RNY5, SEPTIN7, ADCY1, DPY19L2P1, HOXA2, HOTAIRM1, HOXA1, IGFBP1, IGFBP3, CCM2, VPS41,
CFAP144P1, LOC401324, DPY19L1, FKBP9, CDC14C, TAX1BP1, NUDCD3, JAZF1, MIR148A, MIR550A3, ZNRF2P2, DPY19L2P3, SPATA31C1, SNX10, ZNF705B, CBX3, KIAA0087, ELMO1, LOC441204, VWC2, HNRNPA2B1, LINC02860, HOTTIP, HOXA11-AS, HOXA11,
HOXA13, NFE2L3, HOXA10, HOXA4, HOXA10-AS, HOXA7, HOXA-AS3, HOXA6, HOXA5, MIR196B, HOXA9, HOXA3, HOXA10-HOXA9, CREB5, CHN2, SKAP2, NPY, HECW1, LINC02902, TBX20, LINC00525, MPLKIP, OSBPL3, GSDME, PRSS3P2,
PALS2, PKD1L1-AS1, AMPH, LOC646762, NUP42, CDK13, POU6F2-AS1, EVX1, LOC646999, YAE1, RALA, DPY19L2, CLK2P1, CCDC126, FAM221A, HIBADH, LINC00265, RPS2P32, TRA2A, MALSU1, GPNMB, IGF2BP3, CYCS, NPVF, SPMIP4,
ZPBP, LOC100506178, IL6, SPMIP7, TOMM7, SUN3, PRPS1L1, SNX13, TNS3, C7orf57, HUS1, SNORD93, SP140L, HYCC1, SP4, TMEM196, UPP1, RPL23P8, SP8, ABCB5, AP5Z1, MIR4656, BBS9, LEMD2, MLN,
FOXK1, LINC01016, FERD3L, FIGNL1, IKZF1, ZDHHC4, PKD1L1, CDCA7L, INTS15, ZNF853, IP6K3, ZNF12, KLHL7, BAK1, GGNBP1, LINC00336, RAPGEF5, ZBTB9, PHF1, CUTA, MIR5004, SYNGAP1, MIR3146, POLR1F, MACC1-AS1,
MACC1, GALM, SRSF7, GRID2IP, FAM220A, RAC1, KDELR2, DDC-AS1, TWIST1, DDC, UQCC2, RNF216P1, RADIL, PAPOLB, RBAKDN, RBAK, RBAK-RBAKDN, LOC285847, PMS2CL, CYTH3, CLPSL2, KLHL7-DT, ARMC12, MIR5690, LHFPL5,
MMD2, ETV7, ABCA13, CARD11, DAGLB, DNAH11, ITGB8, AIMP2, COXFA4, EIF2AK1, USP42, LOC100130849, OCM, SLC29A4, SRPK1, MIOS, RPA3, SLC26A8, BRPF3, PXT1, UMAD1, PNPLA1, KCTD20, POM121L12, ZNF815P,
STK31, CRPPA-AS1, MAPK13, MAPK14, BZW2, AMZ1, TTYH3, WIPI2, ITPR3, SCIN, C1GALT1, RPL10A, FANCE, ARL4A, BNIP5, STK38, PER3P1, TMEM106B, OR2A7, ARHGEF34P, TNRC18, CPNE4, RNF216-IT1, TSPAN13, COBL,
SOSTDC1, ANKMY2, GLCCI1, MEOX2, GRB10, AHR, STEAP1B, TULP1, TEAD3, TCP11, DEF6, MIR3925, SRSF3, AGR2, PHF14, UGT2B15, HDAC9, ICA1, ACTB, FSCN1, MIR589, LOC100131257, FBXL18, MIR3147, COL28A1,
LRRC72

Low copy number (1090):
WDR11, ZSWIM5, ZNF335, CLASP1, CSRNP2, TMPRSS12, LETMD1, HIGD1C, TMT1A, SLC11A2, SIAH2, ERICH6, CLRN1-AS1, GPR171, TSC22D2, SERP1, EIF2A, GPR87, P2RY14, P2RY13, MIR548AQ, CP, HLTF, HLTF-AS1, GYG1,
HPS3, ANKUB1, COMMD2, AGTR1, TM4SF18, PFN2, LOC646903, TM4SF1, TM4SF4, PLSCR4, PLSCR2, WWTR1-AS1, PLOD2, ZIC4, ZIC1, HSD17B6, ZBTB39, ACKR5, PIP4K2A, PCED1B-AS1, PCED1B, AMIGO2, MIR4698, TTK, CLRN1,
KCNH3, MCRS1, FAM186B, TUBA1C, FKBP11, RHEBL1, RND1, TUBA1A, PRKAG1, PRPH, SPATS2, LOC100335030, KMT2D, WNT10B, DNAJC22, DDX23, CACNB3, DDN, ARF3, LMBR1L, TUBA1B, DHH, TROAP, C1QL4, MIR4701,
ADCY6, SPMIP11, CCNT1, SNORA2B, SMARCD1, ASIC1, LOC283332, AQP2, MIR1293, LIMA1, AQP6, AQP5, FMNL3, CERS5, COX14, GPD1, RACGAP1, FAM186A, BCDIN3D-AS1, BCDIN3D, PRPF40B, TMBIM6, TMEM191B, PI4KAP1, RIMBP3,
RDH16, NCKAP5L, CELA1, DAZAP2, BIN2, POU6F1, TFCP2, KHDRBS1, CPA3, P2RY12, LARP4, PRAMEF11, ARMC3, RNF13, WWTR1, PLSCR5, GUCA2B, SDR9C7, CDH18, SMU1, NFX1, DNAJA1, CHMP5, AQP7, BAG1,
SPINK4, SPRNP1, RPAP3, MIR4478, DRC2, WNT1, SNORA2C, KANSL2, SNORA2A, MIR1291, TTLL11, SUGT1P1, ANKRD18B, SMAGP, MIR4254, COL16A1, SPOCD1, LRRC8C-DT, LRRC8B, LRRC8C, ZNF326, GBP1P1, GEMIN8P4, MED12L, FAIM2,
C1orf146, BTBD8, EPHX4, RPAP2, ELAVL2, GUCA2A, NUTM2D, B4GALT1, SYCE1, ENDOU, AQP3, LALBA, OR8S1, ANP32D, LYLDT1, ZNF641, ASB8, PFKM, CCDC184, OR10AD1, SENP1, H1-7, COL2A1, TMEM106C, DIP2B,
NOL6, ADGRB2, GTF2B, GBP7, FLJ31662, CNN3, MIR760, GCLM, DNTTIP2, ARHGAP29, ABCD3, IFI44, IFI44L, LOC100129046, CPB1, EVI5, F3, SYN2, FNBP1L, SNORD21, RPL5, SNORA66, GBP5, LOC439994, LOC649330,
HNRNPCL1, GLMN, HSP90B3P, CDC7, PLSCR1, HFM1, TTLL7, APTX, SLC38A2, SLC48A1, NUDT4B, LOC100131564, DR1, TMED5, CCDC18, DIPK1A, RBMXL1, GBP2, GBP1, PKN2, GBP6, KYAT3, TLCD4, RWDD3, LOC729970,
DNAJB4, GIPC2, LOC286094, FUBP1, NEXN, PTBP2, HBZ, PIGK, SLC44A3, ATF1, BARHL2, PRAMEF2, GBP4, LHX8, ALG2, SEC61B, BTNL8, FOXJ3, RAPGEF3, HDAC7, MTF2, NR4A3, SLC38A4, ASB17, ACADM,
SNORD45A, SNORD45C, DPYD-AS1, ZZZ3, USP33, BTNL3, SLC35A3, LRRC8D, ZNF644, DMBT1, BRDT, RNU5D-1, RNU5E-1, MIR137, MIR2682, ADGRL4, RNPC3, MIR5698, TMEM215, ACTG1P4, AMY2B, MSH4, RABGGTB, SNORD45B, PLPPR4,
VCAM1, YAF2, ZCRB1, MIR553, LRRC39, GPR88, LINC01349, DBT, RTCA, TWF1, SLC71A1, MIR137HG, EXTL2, VDR, LOC729987, FRRS1, PTGFR, SNX7, DPH5, MIGA1, TRMT13, IRAK4, PUS7L, LINC00938, PLPPR5,
MACF1, ADGRL2, REDIC1, ABCD2, DLG5-AS1, RPS24, POLR3A, COMTD1, VDAC2, SAMD8, CDC14A, SPI1, MGC27382, SLC30A7, S1PR1, GXYLT1, LINC00673, PPHLN1, PRICKLE1, DNAJA1P5, VAV3-AS1, SCAF11, PRMT6, TAF1L, DBX2,
MRPS16, DNAJC9, PLA2G12B, OIT3, MYOZ1, P4HA1, ECD, NUDT13, FAM149B1, LRRK2, LINC00856, KIF21A, PALMD, PBLD, HNRNPH3, SUPV3L1, VPS26A, SRGN, ACOT11, HERC4, DNAJC12, SIRT1, ATOH7, DUSP13B, SNORD98,
CCAR1, TACR2, DDX21, DNAJC9-AS1, NEUROG3, FAM241B, KIFBP, DDX50, RACGAP1P1, ARID2, ZNF503-AS1, ZSWIM8-AS1, NDST2, SPATA31A1, SASS6, MIR4676, SYNPO2L, MSS51, USP54, NUTM2A-AS1, PLAU, C10orf55, SLC38A1, SPATA6, PPIF,
DNA2, SLC25A16, DUSP29, AGAP5, HK1, PLEKHA8P1, TET1, CFAP70, TYSND1, SAR1A, PSD2, ZNF503-AS2, ZNF503, MACROH2A2, CPNE8, CAMK2G, POFUT4, CHCHD1, ZSWIM8, SELENOT, DNAJB12, DDIT4, AIFM2, DLG5, CNTN1,
NPFFR1, MYPN, MCU, TMEM254, PLAC9, MBL1P, OLFM3, AGL, LOC100129620, BCAR3, SGPL1, PCBD1, UNC5B-AS1, SLC29A3, SFTPA2, SEC24C, GLUD1P3, BMS1P4, MICU1, ANAPC16, ANXA7, PPP3CB, PPA1, VSIR, ADAMTS20,
COL11A1, PRF1, NODAL, EIF4EBP2, RUFY2, TOPORS, TZMP1, NDUFB6, AP3M1, LOC100129138, MIR429, MIR200A, MIR200B, C1QTNF12, B3GALT6, CFAP58, LOC642361, NELL2, MIR4482, GSTO1, MIR609, MIR936, COL17A1, SFR1, SLK,
FNDC10, MIB2, NDUFB8, HIF1AN, WNT8B, PSAP, SLF2, KAZALD1, TWNK, MRPL43, SFXN3, MIR608, PDZD7, LZTS2, SEMA4G, PALD1, ZMIZ1-AS1, ANO6, SEC31B, SPMIP5, PNLIP, PNLIPRP1, PNLIPRP2, PNLIPRP3, CCDC172,
VAX1, MIR3663, TSPAN15, CPTP, TAS1R3, DVL1, INTS11, MXRA8, PUSL1, SCNN1D, ACAP3, DMBT1L1, C10orf88, FAM24A, FAM24B, LOC399815, LINC01342, VCL, CHST3, DYDC2, DYDC1, KLHL17, HES4, PLEKHN1, PERM1,
ISG15, NOC2L, SAMD11, EMX2, EMX2OS, SFTPD, TNFRSF18, TTLL10, UBE2J2, TMEM26, TBATA, RTKN2, INA, PCGF6, CFAP43, AK5, RIGI, HKDC1, DKK1, ASCC1, SPOCK2, FAM204A, NANOS1, PRLHR, STN1,
SNORA12, CHUK, BLOC1S2, CWF19L1, OLMALINC, SCD, SSU72, ATAD3A, TMEM240, TIAL1, BAG3, INPP5F, MIR4682, MCMBP, EGR2, ADO, KAT6B, HIVEP3, MBL2, ACO1, OGA, FGF8, KCNIP2-AS1, KCNIP2, NPM3,
MIR3158-1, MIR3158-2, HPS6, POLL, FBXW4, DPCD, MIR2110, TDRD1, ADRB1, MIR4483, PLEKHS1, DCLRE1A, NHLRC2, CASP7, ENO4, HSPA12A, ADRA2A, RPL13AP6, MIR4680, BBIP1, PDCD4-AS1, TMEM117, SMNDC1, LBX1-AS1, LBX1,
TLX1NB, TLX1, IKZF5, PSTK, PDZD8, LOC148413, MRPL20, CCNL2, AURKAIP1, VWA1, ANKRD65, TMEM278, C10orf120, ACTR3BP5, CUZD1, FAM24B-CUZD1, PRXL2A, ADD3-AS1, LOC100130417, GPAM, LINC00999, SDF4, TNFRSF4, ADD3, NT5C2,
SNORA19, CALHM3, NEURL1, CABCOCO1, RPEL1, TAF5, MIR1307, ATP5MK, ZCCHC24, ERLIN1, NKX2-3, CUTC, SLC25A28, PRKG1-AS1, PRDX3, PKD2L1, RAB11FIP2, ABCA4, NRBF2, SEC23IP, NUTM2A, ELOVL6, LINC00857, MIR3941, PLEKHA1,
ARMS2, NSMCE4A, CDK1, ATE1, TRUB1, HABP2, SHTN1, KCNK18, FHIP2A, VWA2, A1CF, BUB3, HMX2, ZDHHC6, BTRC, SMC3, DUSP5, ATAD3C, ATAD3B, MRLN, STOX1, XPNPEP1, ASAH2B, GDF10, ANXA2P3,
SH3PXD2A-AS1, LOC441666, FAM41C, TMEM52, CALML6, TSPAN14, ALG14, SEPTIN7P9, GOT1, CNNM1, EIF3A, MIR1287, R3HCC1L, MIR4685, HPS1, ACTR1A, AS3MT, CYP17A1, LINC01553, PDCD4, ENTPD7, COX15, PARGP1, CPN1, DNMBP-AS1,
SFXN4, MIR4681, DENND10, CACUL1, PDZRN4, PAX2, ZWINT, FAM133CP, PIPSL, SLC35G1, CISD1, TEX36-AS1, SHOC2, MIR146B, TMEM254-AS1, MIR3924, NOLC1, PPRC1, ELOVL3, LDB1, PITX3, ZNF33B, BTBD16, CYP2C8, OAT,
BMS1, ABRAXAS2, NCOA4, GFRA1, NRAP, GPR26, GNB1, GDF2, PLCE1-AS1, C10orf105, ACSM6, THAP3, PHF13, PYROXD2, SUFU, MIR5100, BORCS7-ASMT, BORCS7, CNNM2, HHEX, MARCHF5, CYP26A1, MARK2P9, SLC18A2, GABRD,
LINC00839, MSMB, AGAP7P, UNC5B, FLJ37035, TEX36, MMP21, LOC283038, EDRF1, CYP26C1, ABCC2, CEP55, FRA10AC1, HES5, PLCH2, SKI, TFAM, FAAP20, PRAMEF1, C10orf95-AS1, C10orf95, CUEDC2, NFKB2, PSD, FBXL15,
SLC68A1, ARMH3, TBC1D12, LCOR, ZNF37BP, TACC2, NKX1-2, EEF1AKMT2, FAM53B, NADK, DNAJC11, ACSL5, ENTPD1, CC2D2B, ACADSB, MTRNR2L5, ZRANB1, MIR4296, HSD17B7P2, BLNK, HMX3, CHST15, UROS, MIR4484, BCCIP,
PHYHIPL, NOC3L, MIR4295, RHOBTB1, TECTB, BTAF1, FGFBP3, TNKS2, NUDT9P1, PPP1R3C, CPEB3, ANKRD2, UBTD1, C10orf62, CRTAC1, MARVELD1, GOLGA7B, ARL3, SFXN2, TCTN3, TAS1R1, NBPF6, EXOC6, DNMBP, ZNF239,
ZNF32-AS3, ZNF32-AS2, ZNF32-AS1, ZNF485, ZNF32, ZNF487, UBE2D1, HELLS, LGI1, IPMK, CSGALNACT2, MIR3157, CCNJ, ZNF518A, FRAT1, FRAT2, MBP, CTNND2, PARG, REEP3, OPALIN, DNTT, COL13A1, DHX32, LOC100130539,
MAT1A, PCGF5, ZNF488, SORBS1, LOC100129055, ZNF33A, HECTD2, HOGA1, ZDHHC16, MORN4, EXOSC1, PGAM1, AVPI1, PI4K2A, TRIM8, TTC34, MMEL1, RPP30, CXCL12, MIR346, GSTO2, ANKRD1, FXYD4, CYP2C19, LINC00619,
HNRNPA3P1, LRRC20, LINC00841, PEX10, RER1, LOC100129534, MKI67, OGDHL, C10orf53, SH2D4B, GBF1, SLIT1-AS1, CCDC186, IFIT5, PRXL2B, CYP2C9, AFAP1L2, CPXM2, TM9SF3, ZFAND4, ZNF25, CYP2C18, FAM13C, OR13A1, ZNF22-AS1,
DEPP1, ZNF22, PANK4, RSU1P2, MIR3156-1, ANKRD30BP3, MMS19, LINC00858, GHITM, GPR15LG, LRIT2, LRIT1, CDHR1, MIR551A, PDLIM1, LINC00115, LINC00502, WAPL, WDR11-DT, SFRP5, ZFYVE27, WBP1L, ALDH18A1, NOL9, PLEKHG5,
TNFRSF25, HES2, ESPN, MIR4252, FFAR4, RBP4, ACTRT2, MIR4251, PRDM16-DT, LOC115110, ARID5B, PCDHA10, FLJ37201, LINC00865, KIF20B, PDE6C, RNF223, AGRN, ARHGAP19, MIR107, CTSLP2, MIR4689, SLC16A12, MAPK8, VAV3,
ADK, SLC16A9, ZBTB48, RPL13AP5, LRRC18, MIR4294, SLC18A3, DRGX, PGBD3, RASSF4, C10orf71, FAM245A, TPRG1L, WRAP73, HECTD2-AS1, ZNF37A, RPL22, RNF207, GPR153, HES3, CCSER2, RRP12, TMEM273, FAM170B, VSTM4,
JMJD1C-AS1, DMRTA1, NTNG1, DNAJC24, HNRNPF, RGS10, PCDHA9, PANK1, MIR4297, CTAGE7P, GLRX3, IFIT1, IFIT1B, TNFRSF14, FGFR2, DTNA, PCDHA2, PCDHA3, PCDHA1, PCDHA6, PCDHA7, PCDHA4, PCDHA5, PCDHA8, HTR7,
ABLIM1, CCDC6, KLHL21, TMEM72, ZNF33BP1, PIK3AP1, ERCC6, RGR, OPN4, LINC01194, ICMT, KIF11, ZNF248, GRID1-AS1, FAM170B-AS1, TCF7L2, BICC1, LOC100288974, SMIM1, GFOD3P, LRRC47, C1orf174, LINC01346, LINC01134, MIR1296,
IDE, C1orf159, EBF3, C10orf143, IFIT3, SYT15, LHPP, MIR4417, LOC284661, DFFB, GPRIN2, LINC01128, RBM20, LRRTM3, FAM25A, CALY, MIR3944, FUOM, ZNF511, SPRN, PRAP1, ECHS1, TUBGCP2, GLUD1, WDFY4,
MTRNR2L7, MEGF6, LOXL4, CFAP74, ARHGEF16, TTTY5, RBMY2FP, KCNAB2, GUCY2GP, CCDC27, FANK1, LINC00840, MORN1, TUBB8, DPYD, ANXA11, IFIT2, LINC01164, BNIP3, PPP2R2D, CHD5, ZNF365, VTI1A, LINC01168, SNCG,
ADIRF, MMRN2, ADAM8, LINC01239, NPS, ALOX5, SCART1, SLC35E2B, MMP23B, RBP3, CLRN3, CSTF2T, INSYN2A, NKX6-2, ZMIZ1, CASC2, C10orf90, MIR378C, ACOT7, ADGRA1, AGAP11, FOXI2, PWWP2B, LINC02870, TLCD4-RWDD3,
LRRC27, FRG2B, TMEM72-AS1, MYOF, CEP104, SH3PXD2A, HTRA1, BEND3P3, MIR4679-1, MIR4679-2, BMPR1A, VENTX, MIR202, KNDC1, UTF1
